AURIN
Homo sapiens, DGIdb

Targets (11):
- GLP1R (glucagon like peptide 1 receptor): DTC
- CYP3A4 (cytochrome P450 family 3 subfamily A member 4): DTC
- GMNN (geminin DNA replication inhibitor): DTC
- HPGD (15-hydroxyprostaglandin dehydrogenase): DTC
- MITF (melanocyte inducing transcription factor): DTC
- IDH1 (isocitrate dehydrogenase (NADP(+)) 1): DTC
- ATXN2 (ataxin 2): DTC
- PAX8 (paired box 8): DTC
- ATAD5 (ATPase family AAA domain containing 5): DTC
- VDR (vitamin D receptor): DTC
- NFE2L2 (NFE2 like bZIP transcription factor 2): DTC
